# KDM3A (lysine demethylase 3A) (part 1 of 2)

Organism: Homo sapiens
Source: TFLink, small- and large-scale evidence

Targets (6592):
A1BG, A2M, AAAS, AADAT, AAGAB, AAK1, AAR2, AARS1, AARS2, AARSD1, AASDH, ABAT, ABCA1, ABCA3, ABCA4, ABCA5, ABCA7, ABCB4, ABCB6, ABCB9, ABCC12, ABCC2, ABCC6, ABCC9, ABCD4,
ABCE1, ABCF1, ABCG2, ABHD11, ABHD12, ABHD13, ABHD14A, ABHD14A-ACY1, ABHD14B, ABHD16A, ABHD17A, ABHD17B, ABHD18, ABHD3, ABHD5, ABHD6, ABI1, ABI2, ABITRAM, ABL1, ABLIM3, ABR, ABRAXAS1, ABRAXAS2, ABT1,
ABTB2, ACAA1, ACAA2, ACACA, ACAD8, ACADL, ACADM, ACADS, ACADSB, ACAP3, ACAT1, ACBD3, ACBD4, ACBD5, ACE, ACER2, ACHE, ACIN1, ACO1, ACO2, ACOT13, ACOT7, ACOX3, ACP2, ACSL3,
ACSL5, ACSL6, ACSM2B, ACSM3, ACSS1, ACSS2, ACTB, ACTL6A, ACTL6B, ACTL8, ACTMAP, ACTR3, ACTR3C, ACTR6, ACVR1, ACVR1C, ACY1, ACY3, ACYP2, ADA, ADAM11, ADAM15, ADAM28, ADAM9, ADAMTS15,
ADAMTSL2, ADAMTSL4, ADAMTSL5, ADAP2, ADARB1, ADAT1, ADAT2, ADCK5, ADD3, ADGRA2, ADGRA3, ADGRB2, ADGRB3, ADGRG3, ADGRG6, ADH4, ADHFE1, ADIPOR2, ADK, ADNP, ADORA2A, ADPGK, ADPRHL1, ADPRM, ADPRS,
ADRA1A, ADRA1D, ADRA2A, ADRA2C, ADRM1, ADSL, ADSS1, AEBP2, AFDN, AFF1, AFF4, AFG3L2, AGA, AGAP2, AGAP3, AGFG1, AGFG2, AGGF1, AGK, AGMAT, AGO2, AGPAT3, AGPAT5, AGPS, AGRN,
AGT, AGXT, AHCTF1, AHCY, AHCYL1, AHCYL2, AHDC1, AHI1, AHR, AHSG, AIDA, AIG1, AJAP1, AJM1, AJUBA, AKAIN1, AKAP13, AKAP17A, AKAP3, AKAP7, AKAP8L, AKAP9, AKIP1, AKIRIN1, AKR1A1,
AKR1B1, AKR1C1, AKT1, AKT1S1, ALAD, ALAS1, ALCAM, ALDH16A1, ALDH18A1, ALDH1A2, ALDH1L1, ALDH3A2, ALDH3B1, ALDH5A1, ALDOA, ALDOC, ALG1, ALG10, ALG10B, ALG11, ALG13, ALG3, ALG5, ALG8, ALG9,
ALKBH1, ALKBH2, ALKBH7, ALOXE3, ALPL, ALYREF, AMBRA1, AMD1, AMDHD1, AMDHD2, AMMECR1L, AMN, AMOTL2, AMPD2, AMPD3, AMT, ANAPC10, ANAPC11, ANAPC13, ANAPC16, ANAPC2, ANAPC4, ANAPC5, ANAPC7, ANG,
ANGPTL8, ANKAR, ANKEF1, ANKHD1, ANKHD1-EIF4EBP3, ANKIB1, ANKLE2, ANKRD1, ANKRD10, ANKRD11, ANKRD13A, ANKRD13C, ANKRD13C-DT, ANKRD17, ANKRD18A, ANKRD18B, ANKRD2, ANKRD20A3P, ANKRD20A4P, ANKRD23, ANKRD24, ANKRD28, ANKRD34A, ANKRD34B, ANKRD36,
ANKRD36B, ANKRD36C, ANKRD39, ANKRD40, ANKRD44, ANKRD54, ANKS3, ANKS4B, ANKS6, ANKZF1, ANO10, ANO6, ANO7, ANO8, ANP32A, ANP32E, ANTKMT, ANXA11, ANXA2, ANXA2R, ANXA4, ANXA5, ANXA9, AOC2, AOPEP,
AP1AR, AP1B1, AP1M1, AP1S3, AP2B1, AP2S1, AP3B2, AP3M1, AP3M2, AP3S1, AP3S2, AP4M1, AP4S1, AP5Z1, APAF1, APBA1, APBB2, APBB3, APC2, APEH, APH1A, API5, APLF, APLP2, APMAP,
APOA2, APOA5, APOB, APOC2, APOC3, APOC4, APOE, APOL2, APOL6, APOLD1, APPBP2, APPL2, APTX, AQP3, AQR, ARAP1, ARB2A, ARCN1, AREL1, ARF1, ARF3, ARF4, ARFGAP1, ARFGAP3, ARFGEF1,
ARFGEF2, ARFIP1, ARFRP1, ARHGAP1, ARHGAP11A, ARHGAP11B, ARHGAP21, ARHGAP22, ARHGAP24, ARHGAP25, ARHGAP27, ARHGAP29, ARHGAP32, ARHGAP40, ARHGAP45, ARHGAP5, ARHGAP6, ARHGDIA, ARHGEF1, ARHGEF11, ARHGEF12, ARHGEF16, ARHGEF17, ARHGEF2, ARHGEF25,
ARHGEF28, ARHGEF39, ARID1A, ARID1B, ARID2, ARID3A, ARID4A, ARID4B, ARID5B, ARIH1, ARIH2, ARK2N, ARL14EP, ARL15, ARL16, ARL3, ARL4A, ARL4D, ARL5A, ARL5B, ARL6IP1, ARL6IP4, ARL6IP5, ARL6IP6, ARMC1,
ARMC12, ARMC2, ARMC5, ARMC6, ARMC7, ARMC9, ARMCX3, ARMH3, ARMH4, ARPC1A, ARPC1B, ARPC3, ARPC4, ARPC4-TTLL3, ARPC5L, ARPP19, ARRB1, ARRB2, ARRDC2, ARRDC3, ARRDC4, ARSB, ARSG, ARSK, ART4,
ARX, ASAH1, ASAP1, ASAP2, ASB1, ASB3, ASB6, ASCC1, ASCC3, ASF1A, ASF1B, ASGR1, ASGR2, ASH1L, ASL, ASMTL, ASPDH, ASPH, ASPHD1, ASPSCR1, ASRGL1, ASS1, ASTE1, ASTN2, ASXL1,
ASXL2, ASXL3, ATAD3A, ATAD5, ATAT1, ATF1, ATF3, ATF4, ATF6, ATF7, ATF7-NPFF, ATF7IP2, ATG10, ATG12, ATG14, ATG16L1, ATG2A, ATG4B, ATG7, ATG9A, ATIC, ATL1, ATL2, ATM, ATMIN,
ATN1, ATOH8, ATOSA, ATOSB, ATOX1, ATP10D, ATP11A, ATP11C, ATP13A4, ATP1B3, ATP23, ATP2A2, ATP2B1, ATP2B4, ATP2C1, ATP5F1A, ATP5F1D, ATP5F1E, ATP5ME, ATP5MF, ATP5MF-PTCD1, ATP5MJ, ATP5MK, ATP5PB, ATP5PD,
ATP5PF, ATP6AP1, ATP6AP1L, ATP6V0A2, ATP6V0B, ATP6V0E2, ATP6V1A, ATP6V1B2, ATP6V1C1, ATP6V1G2, ATP6V1G2-DDX39B, ATP6V1H, ATP7A, ATP7B, ATP8A1, ATP8B2, ATP8B3, ATPAF1, ATR, ATRIP, ATRN, ATXN1L, ATXN2, ATXN2L, ATXN7,
ATXN7L3, AUNIP, AUP1, AURKAIP1, AURKB, AUTS2, AVIL, AVPI1, AXIN1, AXIN2, AXL, AZIN1, B3GALT6, B3GAT3, B3GLCT, B3GNT2, B3GNT3, B3GNT4, B3GNT8, B4GALNT1, B4GALT2, B4GALT3, B4GALT4, B4GALT5, B4GALT7,
B4GAT1, B9D1, BABAM1, BACE1, BAD, BAHCC1, BAIAP2, BAK1, BAMBI, BANF1, BANK1, BANP, BAP1, BAP18, BARD1, BARHL1, BATF2, BAX, BAZ1B, BAZ2A, BBC3, BBOF1, BBOX1, BBS1, BBS12,
BCAM, BCAP31, BCAR1, BCAR3, BCAS1, BCAS4, BCAT1, BCCIP, BCDIN3D, BCKDK, BCL10, BCL2L11, BCL2L12, BCL2L13, BCL2L2, BCL3, BCL6, BCL6B, BCL7C, BCL9, BCLAF1, BCO2, BCORL1, BCR, BDH1,
BDKRB2, BDP1, BEAN1, BECN1, BEND3, BEND6, BET1, BEX3, BFSP1, BHLHA15, BHLHE40, BHMT2, BICD1, BICD2, BICDL1, BICRA, BICRAL, BIN1, BIRC2, BIRC5, BIRC6, BIVM, BLM, BLOC1S1, BLOC1S2,
BLOC1S4, BLOC1S6, BLTP2, BMAL2, BMF, BMI1, BMP1, BMP2K, BMP4, BMP6, BMPR1A, BMPR2, BMS1, BNIP1, BNIP3, BOD1L1, BOLA1, BORA, BORCS5, BORCS7, BORCS7-ASMT, BORCS8, BPHL, BPIFB1, BPNT2,
BPTF, BRCA2, BRCC3, BRD1, BRD2, BRD3OS, BRD4, BRD8, BRF2, BRI3BP, BRIX1, BRME1, BRMS1, BROX, BRPF3, BRSK1, BRSK2, BRWD3, BSCL2, BTAF1, BTBD1, BTBD10, BTBD3, BTG1, BTK,
BUB1B, BUD13, BUD31, BYSL, BZW1, C11orf65, C11orf68, C11orf71, C11orf91, C11orf98, C12orf57, C12orf76, C14orf93, C15orf40, C15orf61, C16orf46, C17orf100, C17orf67, C17orf75, C18orf32, C18orf54, C19orf12, C19orf25, C19orf44, C19orf47,
C19orf53, C19orf73, C1D, C1GALT1C1L, C1orf105, C1orf35, C1orf52, C1QBP, C1QTNF1, C1QTNF12, C1QTNF6, C1RL, C1S, C2, C21orf58, C22orf23, C2CD2, C2CD2L, C2CD4A, C2CD5, C2orf15, C2orf69, C2orf76, C3, C3orf52,
C4BPB, C4orf33, C4orf36, C4orf46, C5, C5AR1, C5orf15, C5orf22, C5orf34, C5orf47, C5orf63, C6orf136, C6orf47, C6orf52, C6orf62, C6orf89, C7orf25, C8B, C8G, C8orf33, C8orf82, C9orf85, CA11, CA13, CA5A,
CAB39, CAB39L, CABIN1, CABLES1, CABLES2, CABP1, CACNA1D, CACNA1H, CACNA2D4, CACNG2, CACTIN, CACUL1, CADM1, CADM4, CADPS, CALB2, CALCOCO1, CALD1, CALM1, CALM2, CALM3, CALR, CALR3, CAMK2B, CAMK2D,
CAMK2G, CAMK2N1, CAMKK1, CAMKK2, CAMKMT, CAMLG, CAMSAP1, CAMSAP2, CAMTA1, CANX, CAPG, CAPN12, CAPRIN2, CAPS2, CAPZA1, CAPZB, CARD10, CARD19, CARD9, CARHSP1, CARINH, CARMIL1, CARMIL2, CARS1, CARS2,
CASD1, CASKIN2, CASP2, CASP3, CASP8, CASP9, CASTOR3P, CASZ1, CAT, CATSPERD, CATSPERG, CBFA2T2, CBFA2T3, CBFB, CBL, CBLL1, CBLN2, CBLN3, CBR1, CBX1, CBX2, CBX3, CBX4, CBX7, CC2D1A,
CC2D1B, CC2D2B, CCAR2, CCDC102A, CCDC102B, CCDC106, CCDC107, CCDC112, CCDC117, CCDC12, CCDC122, CCDC124, CCDC126, CCDC127, CCDC134, CCDC138, CCDC142, CCDC150, CCDC159, CCDC175, CCDC183, CCDC186, CCDC24, CCDC25, CCDC32,
CCDC34, CCDC38, CCDC39, CCDC40, CCDC43, CCDC57, CCDC59, CCDC6, CCDC63, CCDC68, CCDC69, CCDC7, CCDC71, CCDC77, CCDC83, CCDC85A, CCDC86, CCDC88A, CCDC88B, CCDC88C, CCDC9, CCDC97, CCER1, CCHCR1, CCL16,
CCM2L, CCN2, CCNB1, CCNB3, CCNC, CCND1, CCND3, CCNDBP1, CCNG1, CCNG2, CCNH, CCNI, CCNJL, CCNK, CCNL1, CCNP, CCNT2, CCNY, CCP110, CCPG1, CCSAP, CCT3, CCT4, CCT6A, CCT8,
CCZ1, CCZ1B, CD164, CD19, CD274, CD300LG, CD7, CD70, CD83, CD86, CD8A, CD99, CDADC1, CDAN1, CDC16, CDC20, CDC23, CDC25A, CDC25B, CDC25C, CDC27, CDC37, CDC40, CDC42, CDC42BPA,
CDC42BPB, CDC42BPG, CDC42EP1, CDC42EP2, CDC42EP4, CDC42SE1, CDC50A, CDC6, CDC73, CDCA4, CDCA5, CDH1, CDH24, CDHR2, CDIN1, CDIP1, CDK11B, CDK13, CDK17, CDK18, CDK2AP2, CDK3, CDK4, CDK5, CDK5RAP1,
CDK5RAP2, CDK5RAP3, CDK6, CDK9, CDKL1, CDKL4, CDKN1A, CDKN2A, CDKN2C, CDKN2D, CDKN3, CDNF, CDR2, CDV3, CDYL, CEBPA, CEBPG, CEBPZOS, CELSR1, CEMIP, CEMIP2, CEMP1, CENPA, CENPB, CENPC,
CENPH, CENPM, CENPP, CENPQ, CENPS, CENPS-CORT, CENPT, CENPU, CENPV, CENPW, CENPX, CEP104, CEP120, CEP126, CEP131, CEP135, CEP162, CEP164, CEP170, CEP20, CEP250, CEP295, CEP350, CEP44, CEP55,
CEP57, CEP63, CEP70, CEP83, CEP95, CEPT1, CERCAM, CERS4, CERS6, CERT1, CES2, CETN3, CFAP184, CFAP20, CFAP206, CFAP276, CFAP298, CFAP298-TCP10L, CFAP36, CFAP410, CFAP43, CFAP46, CFAP52, CFAP53, CFAP54,
CFAP57, CFAP58, CFAP65, CFAP69, CFAP74, CFAP90, CFAP96, CFAP97, CFAP99, CFB, CFD, CFDP1, CFL1, CFL2, CGB7, CGN, CGNL1, CGRRF1, CHCHD1, CHCHD10, CHCHD3, CHCHD6, CHCHD7, CHCT1, CHD1L,
CHD2, CHD3, CHD6, CHD8, CHD9, CHDH, CHERP, CHFR, CHGB, CHID1, CHIT1, CHKB, CHLSN, CHMP1B, CHMP2B, CHMP3, CHMP4A, CHMP4B, CHMP4C, CHMP6, CHMP7, CHN1, CHN2, CHP1, CHPF,
CHPT1, CHRAC1, CHRNB2, CHST13, CHSY1, CHTF8, CHUK, CHURC1, CHURC1-FNTB, CIAO1, CIAO2B, CIAO3, CIAPIN1, CIB2, CIB4, CIDEC, CILK1, CIMAP1B, CIMIP2C, CIMIP5, CIMIP6, CIPC, CIRBP, CISD1, CIT,
CITED2, CITED4, CIZ1, CKAP2, CKAP5, CKLF, CKLF-CMTM1, CLASP1, CLASP2, CLASRP, CLCN6, CLCN7, CLDN1, CLDN14, CLDN16, CLDN6, CLDND1, CLEC16A, CLIC1, CLIC3, CLIC4, CLINT1, CLK2, CLK3, CLK4,
CLN5, CLN6, CLNS1A, CLOCK, CLPP, CLPTM1L, CLTB, CLTC, CLU, CLUH, CLUL1, CLYBL, CMC1, CMC4, CMTM3, CMTM8, CMTR1, CMTR2, CNBD2, CNDP2, CNEP1R1, CNIH2, CNKSR3, CNN3, CNNM3,
CNNM4, CNOT10, CNOT11, CNOT12, CNOT2, CNOT6L, CNOT7, CNOT8, CNP, CNTD1, CNTLN, CNTN2, CNTNAP2, CNTNAP5, CNTRL, CNTROB, COA3, COA5, COASY, COCH, COG5, COG6, COIL, COL1A1, COL27A1,
COLEC11, COMMD1, COMMD10, COMMD2, COMMD4, COMMD5, COMMD8, COMMD9, COMT, COMTD1, COPA, COPB1, COPE, COPS2, COPS4, COPS5, COPS6, COPS7A, COPS7B, COPS8, COPS9, COPZ1, COQ10A, COQ4, COQ5,
COQ8B, COQ9, CORO1A, CORO1C, CORO6, CORO7, CORO7-PAM16, COTL1, COX10, COX11, COX16, COX18, COX20, COX6C, COX7A2, COXFA4L3, CP, CPD, CPE, CPEB2, CPEB3, CPLANE2, CPLX2, CPN2, CPNE1,
CPNE2, CPNE8, CPSF1, CPSF3, CPSF7, CRACD, CRACR2B, CRAT, CRBN, CRCP, CREB3, CREBL2, CREBRF, CREG2, CRIM1, CRIP2, CRIPAK, CRIPT, CRK, CRKL, CRLS1, CRPPA, CRTC2, CRY2, CRYBB2,
CRYBG1, CRYBG3, CRYGS, CRYL1, CRYM, CRYZ, CRYZL1, CSAD, CSF3R, CSHL1, CSKMT, CSNK1D, CSNK1G2, CSNK2A1, CSNK2A2, CSPP1, CSRNP2, CSRP2, CST3, CSTF3, CSTPP1, CTDNEP1, CTDP1, CTDSP2, CTH,
CTIF, CTNNA1, CTNNA2, CTNNB1, CTNNBIP1, CTNNBL1, CTNND1, CTPS1, CTR9, CTSA, CTSB, CTSD, CTSH, CTU2, CTXN2, CUEDC2, CUL1, CUL2, CUL3, CUL4A, CUL4B, CUL7, CUL9, CUX1, CWC15,
CWC27, CWF19L1, CWF19L2, CXCL12, CXCL16, CXCL17, CXXC4, CXXC5, CYB561D2, CYB5A, CYB5D2, CYB5R3, CYB5R4, CYBA, CYLD, CYP1A1, CYP20A1, CYP27A1, CYP2E1, CYP2J2, CYP2U1, CYP2W1, CYP46A1, CYP4F11, CYP4F12,
CYP4F3, CYP4V2, CYP7A1, CYP8B1, CYREN, CYRIB, CYTH1, CZIB, D2HGDH, DAB1, DAB2, DAD1, DAGLA, DAGLB, DALRD3, DAP3, DAPK2, DBF4, DBI, DBP, DBR1, DBT, DCAF11, DCAF12, DCAF15,
DCAF16, DCAF7, DCBLD1, DCDC2, DCHS2, DCLRE1A, DCLRE1C, DCP1A, DCP2, DCPH1, DCTD, DCTN1, DCTN5, DCUN1D2, DCUN1D4, DCXR, DDA1, DDAH1, DDAH2, DDB1, DDC, DDHD1, DDIT4, DDR1, DDX1,
DDX11, DDX17, DDX18, DDX19A, DDX19B, DDX27, DDX31, DDX41, DDX46, DDX47, DDX49, DDX5, DDX51, DDX55, DDX56, DDX6, DEAF1, DECR2, DEDD2, DEF6, DEK, DENND10, DENND1B, DENND2B, DENND4A,
DENND4B, DENND5A, DENR, DEPDC1, DEPDC1B, DEPDC5, DEPDC7, DEPP1, DERL2, DERPC, DESI2, DET1, DFFA, DFFB, DGAT1, DGAT2, DGCR8, DGKA, DGKE, DGKQ, DHDDS, DHFR, DHFR2, DHRS12, DHRS13,
DHRS2, DHRS4L2, DHRS7, DHTKD1, DHX16, DHX30, DHX33, DHX34, DHX35, DHX38, DHX8, DIABLO, DIAPH1, DICER1, DIDO1, DIO1, DIP2A, DIP2B, DIS3L2, DISC1, DIXDC1, DKK1, DLC1, DLG1, DLG2,
DLG3, DLG5, DLGAP4, DLGAP5, DLL1, DLL3, DLST, DLX2, DLX6, DMAC2, DMAP1, DMGDH, DMKN, DMTN, DNA2, DNAAF1, DNAAF11, DNAAF19, DNAAF3, DNAAF4, DNAAF5, DNAAF8, DNAAF9, DNAH11, DNAH14,
DNAH2, DNAJA1, DNAJA2, DNAJB1, DNAJB11, DNAJB12, DNAJB13, DNAJB2, DNAJB4, DNAJB6, DNAJC10, DNAJC11, DNAJC16, DNAJC18, DNAJC19, DNAJC2, DNAJC22, DNAJC24, DNAJC27, DNAJC28, DNAJC3, DNAJC4, DNASE1, DNER, DNLZ,
DNM1, DNM1L, DNM2, DNMT1, DNMT3A, DNMT3B, DNPEP, DNTTIP1, DNTTIP2, DOC2A, DOCK5, DOCK6, DOCK7, DOHH, DOK4, DOLK, DOP1A, DOT1L, DPAGT1, DPF1, DPH1, DPH3, DPH5, DPH7, DPM1,
DPM3, DPP3, DPP8, DPY19L1, DPY19L3, DPY19L4, DPY30, DPYSL2, DR1, DRAM2, DRAP1, DRC4, DRC7, DRC8, DRC9, DRD4, DRG1, DRG2, DROSHA, DSE, DSG2, DSP, DST, DSTN, DSTYK,
DTD1, DTD2, DTNB, DTWD1, DTX2, DTX3L, DTX4, DUS1L, DUS4L, DUSP1, DUSP10, DUSP11, DUSP12, DUSP13B, DUSP16, DUSP18, DUSP22, DUSP5, DUSP6, DUSP7, DUSP9, DYNC1LI2, DYNC2H1, DYNC2I1, DYNC2LI1,
DYNLRB2, DYNLT1, DYNLT2, DYRK2, DYRK3, DYRK4, DZANK1, DZIP1, E2F1, E2F2, E2F3, E2F4, E2F5, E2F6, E4F1, EAF1, EAF2, EAPP, EARS2, EBAG9, EBF4, EBI3, EBNA1BP2, EBPL, ECD,
ECE1, ECE2, ECH1, ECHDC2, ECI1, ECI2, EDC4, EDEM1, EDEM2, EDF1, EDRF1, EEA1, EED, EEF1AKMT2, EEF1AKMT4, EEF1AKMT4-ECE2, EEF1B2, EEF1D, EEF2, EEF2K, EEIG2, EEPD1, EFCAB12, EFCAB13, EFCAB14,
EFCAB7, EFEMP2, EFL1, EFNA1, EFNA3, EFNB1, EFR3B, EFTUD2, EGFL7, EGLN2, EGLN3, EGR1, EGR3, EHHADH, EHMT2, EIF1, EIF1AD, EIF2AK4, EIF2B1, EIF2B2, EIF2B3, EIF2B4, EIF2B5, EIF2D, EIF2S3,
EIF3A, EIF3B, EIF3D, EIF3E, EIF3F, EIF3G, EIF3H, EIF3J, EIF3K, EIF3L, EIF3M, EIF4A2, EIF4E, EIF4E2, EIF4EBP2, EIF4ENIF1, EIF4G1, EIF4G2, EIF4G3, EIF5, EIF5B, EIF6, EIPR1, ELAC1, ELAPOR1,
ELAVL1, ELF1, ELF2, ELF3, ELK4, ELL, ELL2, ELL3, ELMO2, ELOA, ELOVL1, ELOVL6, ELP1, ELP2, ELP3, ELP5, EMC1, EMC3, EMC4, EME2, EMG1, EMID1, EML2, EML3, EML6,
ENDOG, ENHO, ENKD1, ENO1, ENO2, ENO3, ENPP1, ENPP2, ENPP3, ENTPD2, ENTPD6, ENTPD7, ENTPD8, ENTR1, EP300, EP400P1, EPAS1, EPB41, EPB41L2, EPB41L4B, EPC1, EPCAM, EPG5, EPHA1, EPHA2,
EPHB3, EPHB4, EPHX1, EPHX2, EPM2A, EPN1, EPO, EPOR, EPRS1, EPS15, EPS15L1, EPS8, EPS8L3, ERAP1, ERBB2, ERBB3, ERBIN, ERCC1, ERCC3, ERCC4, ERCC5, ERCC6L2, ERF, ERG28, ERGIC1,
ERGIC3, ERI1, ERICH6, ERLEC1, ERLIN2, ERMARD, ERN1, ERP44, ERRFI1, ERV3-1, ERVK3-1, ESAM, ESD, ESF1, ESPL1, ESPN, ESPNL, ESR2, ESRP2, ESRRA, ESS2, ESYT1, ESYT2, ETAA1, ETFB,
ETFBKMT, ETFDH, ETHE1, ETNK2, ETNPPL, ETS2, ETV2, ETV3, ETV4, ETV5, EVA1A, EVL, EVPL, EXD1, EXD2, EXD3, EXO5, EXOC1, EXOC2, EXOC3L1, EXOC3L4, EXOC7, EXOSC3, EXOSC6, EXOSC8,
EXOSC9, EXT1, EXT2, EXTL1, EXTL2, EXTL3, EYA3, EZR, F12, F2, F2R, F2RL1, F5, F7, FAABTP, FAAH, FAAH2, FAAP20, FABP1, FADS1, FADS2, FAF1, FAH, FAM107B, FAM110A,
FAM114A2, FAM120B, FAM131A, FAM133A, FAM133B, FAM13A, FAM13B, FAM149B1, FAM151B, FAM162A, FAM168A, FAM168B, FAM169A, FAM174C, FAM177A1, FAM182B, FAM184A, FAM185A, FAM187A, FAM193A, FAM193B, FAM20C, FAM216A, FAM220A, FAM222B,
FAM227B, FAM228B, FAM234B, FAM237A, FAM32A, FAM3B, FAM43A, FAM50B, FAM53C, FAM76B, FAM81A, FAM86B1, FAM86B2, FAM86C1P, FAM8A1, FAN1, FANCA, FANCC, FANCD2, FANCE, FANCI, FANCL, FARP2, FARSA, FARSB,
FASN, FASTKD4, FASTKD5, FAT1, FAU, FBF1, FBLN1, FBXL12, FBXL15, FBXL16, FBXL18, FBXL19, FBXL4, FBXL5, FBXO10, FBXO11, FBXO17, FBXO21, FBXO24, FBXO25, FBXO28, FBXO30, FBXO31, FBXO33, FBXO34,
FBXO4, FBXO42, FBXO46, FBXO48, FBXO6, FBXO8, FBXW2, FBXW5, FBXW8, FBXW9, FCF1, FCGRT, FCHO2, FCHSD1, FCHSD2, FDX1, FDXR, FEM1A, FEM1C, FEN1, FERMT3, FGA, FGF18, FGF9, FGFR1,
FGFR4, FGG, FGL1, FH, FHAD1, FHDC1, FIBP, FIGN, FILIP1L, FIRRM, FITM2, FKBP10, FKBP14, FKBP15, FKBP1A, FKBP2, FKBP5, FKBP7, FKBPL, FKSG59, FKTN, FLCN, FLII, FLNA, FLNB,
FLOT2, FLRT3, FLT3LG, FLVCR2, FLYWCH1, FMC1, FMNL1, FMNL2, FMNL3, FMO5, FN3KRP, FNBP1, FNBP4, FNDC3A, FNDC3B, FNDC5, FNIP2, FNTA, FOS, FOSB, FOSL2, FOXA1, FOXA2, FOXA3, FOXD1,
FOXJ3, FOXK2, FOXN2, FOXN3, FOXO3, FOXP1, FOXQ1, FPGS, FPGT, FRA10AC1, FRAS1, FRG1, FRMD3, FRMD4B, FRMD6, FRMD8, FRRS1, FRS3, FRY, FSCN1, FSD1, FSIP1, FSIP2, FST, FTCD,
FTCDNL1, FTH1, FTL, FTO, FTSJ1, FTSJ3, FUBP1, FUBP3, FUCA1, FUOM, FUS, FUT4, FUT5, FUT8, FUZ, FXYD2, FYCO1, FYN, FYRD1, FZD1, FZD5, FZD9, FZR1, G3BP2, G6PC1,
G6PC3, G6PD, GAB1, GABARAP, GABARAPL2, GABBR2, GABPA, GABPB1, GAD1, GADD45A, GADD45GIP1, GALE, GALK2, GALNT13, GAN, GANAB, GAPDH, GAR1, GARNL3, GARRE1, GARS1, GART, GAS2, GAS2L3, GATA2,
GATAD1, GATAD2A, GATC, GATD3B, GBX2, GCA, GCC1, GCC2, GCDH, GCFC2, GCH1, GCHFR, GCLC, GCLM, GCN1, GCNT2, GDAP1, GDF15, GDF9, GDI2, GDNF, GDPD1, GDPD5, GEMIN2, GEMIN7,
GET1, GET4, GFAP, GFI1, GFI1B, GFM1, GFM2, GGA2, GGACT, GGCX, GGNBP2, GGPS1, GGT7, GH1, GHDC, GHITM, GHRHR, GID8, GIN1, GINM1, GINS1, GINS2, GINS3, GINS4, GJC2,
GLB1L, GLCE, GLIS2, GLIS3, GLMN, GLO1, GLOD4, GLOD5, GLRA1, GLRX, GLRX2, GLRX3, GLS, GLS2, GLT8D2, GLTPD2, GLUD1, GLUL, GLYCTK, GLYR1, GM2A, GMCL1, GMEB1, GMFB, GMPS,
GNA12, GNA13, GNAI2, GNAI3, GNAL, GNAQ, GNAS, GNB1, GNB1L, GNB2, GNE, GNG4, GNL1, GNMT, GNPDA2, GNPNAT1, GOLGA8A, GON7, GOPC, GOSR1, GOT1, GOT2, GPAA1, GPAT4, GPATCH11,
GPATCH2, GPATCH2L, GPATCH3, GPATCH4, GPATCH8, GPBP1, GPBP1L1, GPCPD1, GPD1L, GPHRA, GPHRB, GPI, GPLD1, GPN3, GPNMB, GPR108, GPR137, GPR157, GPR158, GPR162, GPR21, GPR3, GPR37L1, GPR39, GPR6,
GPRC5C, GPS1, GPS2, GPSM2, GPT2, GPX1, GPX4, GRAMD1C, GRAMD2B, GRB7, GREB1, GREM2, GRHL1, GRIA2, GRIFIN, GRIK4, GRIN2A, GRIN3B, GRK2, GRK3, GRK4, GRK5, GRK6, GRM1, GRM2,
GRM8, GRN, GRPEL2, GSDMD, GSDME, GSE1, GSK3B, GSPT1, GSR, GSS, GSTA4, GSTCD, GSTK1, GSTM3, GSTM4, GSTO1, GSTO2, GSTZ1, GSX1, GSX2, GTF2A1, GTF2A2, GTF2B, GTF2E1, GTF2E2,
GTF2F1, GTF2F2, GTF2H2C, GTF2H3, GTF2H4, GTF2I, GTF3A, GTF3C1, GTF3C3, GTF3C4, GTF3C5, GTF3C6, GTPBP1, GTPBP10, GTPBP3, GUCD1, GUK1, GUSB, GVQW3, GXYLT1, GYS1, H1-2, H1-4, H2AC11, H2AC6,
H2AC7, H2AX, H2BC15, H2BC17, H2BC4, H3-3A, H3C1, H3C15, H4C1, H6PD, HAAO, HABP4, HACD2, HACE1, HADH, HADHA, HADHB, HAGH, HAL, HAMP, HAP1, HAPLN1, HAPSTR1, HARS1, HARS2,
HASPIN, HAUS1, HAUS2, HAUS3, HAUS4, HAUS5, HAUS7, HAX1, HBP1, HBS1L, HCCS, HCFC1R1, HCFC2, HCN3, HDAC11, HDAC2, HDAC4, HDAC5, HDAC7, HDDC3, HDGF, HDHD2, HDHD3, HDLBP, HEBP2,
HECTD1, HECTD3, HECTD4, HECW2, HEG1, HELQ, HEMK1, HEMK2, HERC3, HERC4, HERC5, HERPUD1, HERPUD2, HES1, HES4, HES6, HEXA, HEXB, HEY1, HEY2, HFE, HGD, HGFAC, HGS, HHAT,
HHATL, HHEX, HIBCH, HIC1, HIKESHI, HILPDA, HINT1, HINT2, HINT3, HIP1, HIPK1, HIRA, HIVEP1, HIVEP2, HJV, HKDC1, HLA-DMA, HLCS, HLTF, HM13, HMG20B, HMGA1, HMGA2, HMGB1, HMGB2,
HMGCL, HMGCS1, HMGN2, HMGN3, HMGN4, HMGXB3, HMOX1, HMOX2, HMSD, HNF1A, HNF4G, HNRNPA0, HNRNPA2B1, HNRNPAB, HNRNPC, HNRNPD, HNRNPF, HNRNPH1, HNRNPL, HNRNPLL, HNRNPUL1, HNRNPUL2, HNRNPUL2-BSCL2, HOMER1, HOMER2,
HOOK1, HOOK2, HOXA4, HOXA5, HOXB5, HOXC10, HP1BP3, HPCAL1, HPD, HPF1, HPGD, HPN, HPR, HPRT1, HPS3, HPS6, HS2ST1, HS3ST2, HS3ST3B1, HS6ST1, HSBP1, HSBP1L1, HSD11B1L, HSD17B11, HSD17B12,
HSD17B2, HSD17B6, HSD3B7, HSDL1, HSDL2, HSF2, HSF2BP, HSF4, HSP90AA1, HSP90AB1, HSPA1A, HSPA1B, HSPA1L, HSPA2, HSPA4L, HSPA6, HSPA8, HSPA9, HSPB6, HSPB9, HSPBP1, HSPD1, HSPE1, HSPE1-MOB4, HSPH1,
HTR1A, HTR5A, HTRA2, HTT, HUS1, HYAL1, HYAL2, IARS1, IARS2, ICA1L, ICAM1, ICAM3, ICAM5, ICE1, ICE2, ID1, ID2, IDE, IDH1, IDH3B, IDS, IDUA, IER2, IER3, IER3IP1,
IER5L, IFFO2, IFI35, IFNAR1, IFNGR1, IFRD1, IFRD2, IFT122, IFT140, IFT20, IFT22, IFT38, IFT46, IFT54, IFT56, IFT70A, IFT74, IGDCC3, IGDCC4, IGF2BP1, IGF2BP2, IGF2R, IGFALS, IGFBP1, IGFBP6,
IGFL4, IGFLR1, IGHMBP2, IGSF23, IGSF9, IKBIP, IKBKB, IKZF3, IKZF4, IKZF5, IL10RB, IL11RA, IL12A, IL13RA1, IL17RB, IL17RC, IL17RD, IL18R1, IL1R1, IL1R2, IL1RAP, IL1RN, IL23A, IL32, IL34,
IL40, IL4R, IL5, IL6R, ILF3, ILK, ILKAP, IMMP2L, IMMT, IMP4, IMPA1, IMPA2, IMPDH2, INAFM1, INAVA, INCA1, INF2, ING1, ING5, INHBA, INHBE, INKA1, INO80B, INO80B-WBP1, INO80C,
INO80D, INPP5D, INSIG2, INSL6, INSR, INTS1, INTS12, INTS14, INTS5, INTS6, INTS7, INVS, IPMK, IPO11, IPO13, IPO4, IPO7, IPO8, IPPK, IQANK1, IQCB1, IQCE, IQCH, IQCK, IQCN,
IQGAP2, IQGAP3, IQSEC1, IREB2, IRF1, IRF2, IRF2BP1, IRF2BP2, IRF2BPL, IRF3, IRF9, ISCU, ISG15, ISG20L2, ISL2, ISLR2, ISM1, ISM2, IST1, ITGA3, ITGA6, ITGA7, ITGAE, ITGAL, ITGB1,
ITGB1BP1, ITGB2, ITGB3, ITGB3BP, ITGB4, ITGB5, ITIH1, ITM2B, ITM2C, ITPK1, ITPKA, ITPKC, ITPR1, ITPRIP, ITSN1, IVNS1ABP, IZUMO4, JADE1, JADE2, JAG1, JAG2, JAGN1, JAK3, JARID2, JMJD4,
JOSD2, JPT1, JRK, JSRP1, JUN, JUNB, JUP, KALRN, KANK1, KANK2, KANK4, KANSL1, KANSL1L, KANSL3, KAT14, KAT2A, KAT2B, KAT6A, KAT8, KATNA1, KATNBL1, KATNIP, KAZALD1, KBTBD3, KBTBD4,
KBTBD6, KBTBD7, KCMF1, KCNB1, KCNC1, KCNC3, KCNH1, KCNH6, KCNIP2, KCNJ10, KCNJ4, KCNK12, KCNQ2, KCP, KCTD10, KCTD14, KCTD18, KCTD19, KCTD2, KCTD20, KCTD3, KCTD5, KCTD6, KDELR1, KDELR2,
KDM1A, KDM2A, KDM2B, KDM3A, KDM3B, KDM4A, KDM4D, KDM5A, KDM5B, KDM5D, KDM6B, KDSR, KGD4, KHDC4, KHDRBS1, KHDRBS3, KHNYN, KHSRP, KIAA0232, KIAA0319, KIAA0753, KIAA0825, KIAA0930, KIAA1143, KIAA1191,
KIAA1586, KIAA1671, KIAA1958, KIDINS220, KIF12, KIF15, KIF16B, KIF1B, KIF1C, KIF20A, KIF20B, KIF22, KIF2A, KIF3B, KIF9, KIFC2, KIFC3, KIRREL2, KIRREL3, KITLG, KIZ, KLB, KLC1, KLC4, KLF11,
KLF5, KLF6, KLHDC1, KLHDC10, KLHDC2, KLHDC3, KLHDC4, KLHDC9, KLHL12, KLHL18, KLHL2, KLHL20, KLHL24, KLHL26, KLHL36, KLHL5, KLHL7, KLLN, KLRG1, KMT2C, KMT2D, KMT2E, KMT5A, KMT5B, KMT5C,
KNL1, KNOP1, KNSTRN, KPNA1, KPNA2, KPNA3, KPNA4, KPNA5, KPNA6, KPNA7, KPNB1, KPTN, KRABD2, KRABD4, KRAS, KRCC1, KREMEN1, KRI1, KRIT1, KRR1, KRT18, KRT7, KRT8, KRTAP5-5, KRTCAP2,
KRTDAP, KSR1, KTN1, KXD1, KYAT1, KYNU, L3MBTL1, L3MBTL2, L3MBTL3, LACC1, LACTB2, LAMB2, LAMC3, LAMP1, LAMP2, LAMP3, LAMTOR1, LAMTOR2, LAMTOR3, LAMTOR4, LAMTOR5, LANCL1, LARGE2, LARP1, LARP1B,
LARP4B, LARP7, LARS2, LASP1, LATS1, LATS2, LCA5, LCK, LCLAT1, LCN15, LCORL, LDAF1, LDAH, LDB1, LDHA, LDHD, LDLRAD3, LEMD2, LEMD3, LEPROTL1, LETM1, LETM2, LETMD1, LFNG, LGALS1,
LGALSL, LGI4, LGMN, LGR5, LGR6, LHFPL4, LHFPL5, LIFR, LIG1, LIG4, LIMCH1, LIMD1, LIME1, LIMK2, LIMS1, LIN54, LIPA, LIPT1, LIPT2, LLGL1, LLGL2, LLPH, LMAN2, LMBR1, LMBRD2,
LMF1, LMLN, LMNB2, LMNTD2, LMO4, LMO7, LMTK2, LNPEP, LNPK, LOC102724594, LONP1, LONP2, LONRF3, LOX, LOXL4, LPCAT1, LPCAT4, LPGAT1, LPIN2, LPIN3, LRAT, LRBA, LRCH1, LRCH3, LRCH4,
LRG1, LRIF1, LRIG1, LRIG2, LRMDA, LRP10, LRP12, LRP6, LRR1, LRRC1, LRRC23, LRRC27, LRRC28, LRRC36, LRRC37A3, LRRC37B, LRRC40, LRRC41, LRRC45, LRRC46, LRRC47, LRRC57, LRRC59, LRRC61, LRRC71,
LRRC75B, LRRC8A, LRRC8B, LRRC8C, LRRC8D, LRRC8E, LRRCC1, LRRD1, LRRFIP2, LRRIQ3, LRSAM1, LRTOMT, LSAMP, LSM10, LSM11, LSM12, LSM14A, LSM14B, LSM2, LSM4, LSM5, LSM8, LSR, LSS, LTA4H,
LTAP1, LTBP1, LTBP3, LTBP4, LTN1, LTO1, LTV1, LUC7L, LUC7L2, LURAP1, LUZP1, LY6G5C, LYNX1, LYPLA1, LYPLAL1, LYRM2, LYST, LYZ, LZIC, LZTS2, LZTS3, M6PR, MAB21L3, MACROH2A1, MAD2L1BP,
MAD2L2, MADCAM1, MAF, MAF1, MAFA, MAFB, MAFF, MAG, MAGEF1, MAGI2, MAGOH, MAGOHB, MAK, MAK16, MAL2, MALSU1, MALT1, MAML2, MAML3, MAMSTR, MAN1A2, MAN2C1, MANBAL, MAP1LC3B, MAP1S,
MAP2, MAP2K1, MAP2K2, MAP2K3, MAP2K4, MAP2K7, MAP3K11, MAP3K13, MAP3K14, MAP3K15, MAP3K3, MAP3K4, MAP3K5, MAP3K7, MAP4K1, MAP4K5, MAPDA, MAPK11, MAPK14, MAPK1IP1L, MAPK6, MAPK8IP1, MAPK8IP2, MAPK8IP3, MAPKAP1,
MAPKAPK3, MAPRE2, MAPT, MARCHF10, MARCHF4, MARCHF5, MARCHF6, MARCHF7, MARCHF8, MARK2, MARK3, MARK4, MARVELD2, MASP1, MAST1, MAST4, MASTL, MAT1A, MAT2A, MAT2B, MATCAP2, MATK, MATN1, MATN3, MATN4,
MAX, MAZ, MB, MBD1, MBD2, MBD3, MBD4, MBD5, MBD6, MBNL1, MBOAT1, MBOAT7, MBTPS1, MC1R, MC5R, MCAM, MCAT, MCC, MCEE, MCF2L, MCL1, MCM10, MCM2, MCM3AP, MCM4,
MCM6, MCM7, MCM8, MCM9, MCMBP, MCOLN1, MCPH1, MCRS1, MCTP2, MCU, MCUR1, MDC1, MDH1, MDH2, MDM2, MDM4, MDN1, MDP1, MEA1, MEAF6, MECR, MED1, MED12L, MED13, MED13L,
MED14, MED15, MED16, MED20, MED22, MED23, MED24, MED25, MED26, MED29, MED30, MED31, MED4, MED9, MEF2B, MEGF8, MEIG1, MEIS2, MEMO1, MERTK, MEST, MET, METAP1, METAP1D, METAP2,
METRN, METTL15, METTL16, METTL17, METTL18, METTL21A, METTL22, METTL25, METTL27, METTL2A, METTL2B, METTL3, METTL4, METTL5, METTL6, METTL9, MEX3A, MEX3C, MEX3D, MFAP1, MFAP3, MFAP3L, MFN1, MFN2, MFSD1,
MFSD2A, MFSD8, MGA, MGAT2, MGAT4A, MGAT4B, MGAT5, MGAT5B, MGME1, MGRN1, MGST2, MGST3, MIA2, MIB1, MIB2, MICAL3, MICB, MICOS10, MICOS10-NBL1, MICOS13, MICU2, MIDEAS, MIDN, MIEF2, MIEN1,
MIER1, MIF4GD, MIMS1, MINDY1, MINK1, MINPP1, MIPEP, MIPOL1, MIR1915HG, MIS12, MIS18A, MIS18BP1, MISO1, MISP3, MITD1, MIX23, MIXL1, MKKS, MKLN1, MKNK1, MKRN1, MKRN2, MKRN3, MKS1, MLF2,
MLH3, MLKL, MLLT1, MLLT10, MLXIP, MLXIPL, MLYCD, MMAB, MMP11, MMS19, MMUT, MNAT1, MND1, MNMIP1, MOB3A, MOB4, MOCS3, MOGAT1, MOGAT3, MOK, MON1A, MON2, MORC3, MORF4L1, MORN5,
MOSPD3, MOV10, MOV10L1, MPDU1, MPG, MPHOSPH10, MPHOSPH6, MPHOSPH9, MPI, MPLKIP, MPND, MPP2, MPPE1, MPRIP, MPST, MPV17L, MRAS, MRFAP1, MRM2, MRM3, MRNIP, MRO, MROH6, MRPL1, MRPL10,
MRPL12, MRPL13, MRPL14, MRPL15, MRPL17, MRPL18, MRPL2, MRPL20, MRPL21, MRPL22, MRPL24, MRPL28, MRPL3, MRPL30, MRPL32, MRPL33, MRPL34, MRPL36, MRPL38, MRPL39, MRPL4, MRPL40, MRPL42, MRPL43, MRPL44,
MRPL45, MRPL46, MRPL49, MRPL53, MRPL58, MRPL9, MRPS10, MRPS14, MRPS15, MRPS16, MRPS17, MRPS18C, MRPS2, MRPS21, MRPS23, MRPS24, MRPS25, MRPS27, MRPS31, MRPS33, MRPS34, MRPS35, MRPS5, MRPS6, MRRF,
MRTFB, MRTO4, MSANTD2, MSANTD3, MSH3, MSI2, MSL1, MSL2, MSMO1, MSMP, MSRA, MSRB1, MST1, MSTO1, MSX1, MT1F, MT1G, MT1M, MT1X, MT2A, MTA1, MTA2, MTA3, MTARC1, MTARC2,
MTBP, MTCH2, MTCL2, MTCP1, MTDH, MTERF1, MTERF3, MTERF4, MTF2, MTFP1, MTG1, MTG2, MTHFD1, MTHFD1L, MTHFD2L, MTHFR, MTHFS, MTHFSD, MTIF2, MTLN, MTMR10, MTMR14, MTMR4, MTMR9, MTNAP1,
MTOR, MTR, MTRES1, MTRF1, MTRFR, MTRR, MTSS1, MTSS2, MTUS1, MTX1, MTX2, MUC1, MUL1, MUS81, MUTYH, MVB12B, MVK, MXD1, MXD3, MXI1, MXRA7, MYADM, MYBL2, MYBPC1, MYC,
MYCBPAP, MYCL, MYCN, MYD88, MYDGF, MYG1, MYH9, MYL12A, MYL12B, MYL5, MYL6B, MYNN, MYO10, MYO15A, MYO15B, MYO18A, MYO19, MYO1B, MYO1C, MYO1E, MYO5C, MYO6, MYO7A, MYO9A, MYOM1
